Organism: Homo sapiens
Source: miEAA, GO Annotations indirect mature

microRNAs (157):
hsa-miR-124-3p, hsa-miR-4668-5p, hsa-miR-18a-5p, hsa-miR-1827, hsa-miR-216a-5p, hsa-miR-4324, hsa-miR-449b-5p, hsa-miR-3529-5p, hsa-miR-199a-5p, hsa-miR-142-5p, hsa-miR-130a-3p, hsa-miR-9-5p, hsa-miR-379-5p, hsa-miR-202-5p, hsa-miR-6511a-5p, hsa-miR-8083, hsa-miR-130b-3p, hsa-miR-93-5p, hsa-miR-495-3p, hsa-miR-335-5p, hsa-miR-5688, hsa-miR-548c-3p, hsa-miR-939-3p, hsa-miR-34b-5p, hsa-miR-3927-3p,
hsa-miR-4643, hsa-miR-3978, hsa-miR-6783-3p, hsa-miR-17-5p, hsa-miR-1185-1-3p, hsa-miR-20b-5p, hsa-miR-6832-5p, hsa-miR-7161-5p, hsa-miR-27a-3p, hsa-miR-92a-3p, hsa-miR-204-3p, hsa-miR-574-5p, hsa-let-7f-2-3p, hsa-miR-526b-3p, hsa-miR-4789-3p, hsa-miR-211-5p, hsa-miR-4646-5p, hsa-miR-519d-3p, hsa-let-7g-5p, hsa-miR-4316, hsa-miR-23b-5p, hsa-miR-519c-3p, hsa-miR-181a-5p, hsa-miR-551b-5p, hsa-miR-7849-3p,
hsa-miR-490-3p, hsa-miR-655-3p, hsa-miR-4438, hsa-let-7d-5p, hsa-miR-204-5p, hsa-miR-1910-3p, hsa-miR-302d-3p, hsa-miR-98-5p, hsa-let-7c-5p, hsa-miR-3065-5p, hsa-miR-488-3p, hsa-miR-142-3p, hsa-miR-6887-3p, hsa-miR-33a-3p, hsa-miR-6893-5p, hsa-miR-181c-5p, hsa-miR-6795-3p, hsa-miR-4295, hsa-miR-610, hsa-miR-940, hsa-miR-590-5p, hsa-miR-106b-5p, hsa-miR-6739-5p, hsa-miR-19b-3p, hsa-miR-1200,
hsa-miR-373-3p, hsa-miR-454-3p, hsa-miR-6867-5p, hsa-miR-27b-3p, hsa-miR-301a-3p, hsa-miR-519b-3p, hsa-miR-3681-3p, hsa-miR-372-3p, hsa-miR-3200-5p, hsa-miR-519e-5p, hsa-miR-4796-3p, hsa-miR-1283, hsa-miR-128-3p, hsa-miR-4732-5p, hsa-miR-6856-5p, hsa-miR-606, hsa-miR-544b, hsa-miR-196a-5p, hsa-miR-6777-3p, hsa-miR-520a-3p, hsa-miR-3609, hsa-miR-570-3p, hsa-miR-6770-5p, hsa-miR-20a-5p, hsa-miR-515-5p,
hsa-miR-7159-5p, hsa-miR-595, hsa-miR-548ah-5p, hsa-miR-5590-3p, hsa-let-7b-5p, hsa-miR-6733-5p, hsa-miR-8063, hsa-miR-106a-5p, hsa-miR-449a, hsa-miR-376c-3p, hsa-miR-630, hsa-miR-135b-5p, hsa-miR-6888-3p, hsa-miR-1343-3p, hsa-miR-6818-5p, hsa-miR-1276, hsa-miR-6826-3p, hsa-miR-196b-5p, hsa-miR-505-3p, hsa-miR-1-3p, hsa-miR-6808-5p, hsa-miR-3156-5p, hsa-miR-449c-5p, hsa-miR-6852-5p, hsa-miR-147a,
hsa-miR-140-5p, hsa-miR-6758-5p, hsa-miR-3153, hsa-miR-1185-2-3p, hsa-let-7f-5p, hsa-miR-301b-3p, hsa-miR-6831-5p, hsa-miR-3666, hsa-miR-466, hsa-miR-4480, hsa-miR-7162-3p, hsa-miR-519a-3p, hsa-miR-216a-3p, hsa-miR-2682-5p, hsa-miR-101-3p, hsa-miR-19a-3p, hsa-miR-21-5p, hsa-miR-6758-3p, hsa-miR-4649-3p, hsa-miR-148b-3p, hsa-miR-6742-3p, hsa-miR-34a-5p, hsa-miR-582-5p, hsa-miR-409-3p, hsa-miR-6806-5p,
hsa-miR-34c-5p, hsa-miR-302b-3p, hsa-miR-145-5p, hsa-miR-370-3p, hsa-miR-7151-3p, hsa-miR-1253, hsa-miR-548u

microRNA set: transforming growth factor beta ligand-receptor complex (GO:0070021)
